GO term: positive regulation of bone mineralization
Species: Mus musculus
Database: Gene Ontology annotations
Description: Any process that activates or increases the frequency, rate or extent of bone mineralization.
Identifier: GO:0030501
Synonyms: up regulation of bone mineralization; up-regulation of bone mineralization; upregulation of bone mineralization
Parent terms: is a regulation of bone mineralization; is a positive regulation of ossification; is a positive regulation of biomineral tissue development
Regulates: positively regulates bone mineralization
Child terms with annotated genes: positive regulation of bone mineralization involved in bone maturation (4)
Aspect: biological process
Evidence codes: IBA biological aspect of ancestor; IDA direct assay; IEA electronic annotation; IGI genetic interaction; IMP mutant phenotype; ISO sequence orthology; ISS sequence or structural similarity; NAS non-traceable author statement

Genes annotated directly (33):
- Ptger2 (prostaglandin E receptor 2 (subtype EP2)): involved in, ISO; IEA
- Mia3 (MIA SH3 domain ER export factor 3): acts upstream of or within, IMP PMID:21606205
- Bmp2 (bone morphogenetic protein 2): involved in, IDA PMID:20675382; IEA; ISO
- Osr2 (odd-skipped related 2): involved in, IGI with Osr1 PMID:21262216; IEA
- Adrb2 (adrenergic receptor, beta 2): acts upstream of or within, IMP PMID:15724149
- Atp2b1 (ATPase, Ca++ transporting, plasma membrane 1): involved in, IMP PMID:26392310
- Fam20c (FAM20C, golgi associated secretory pathway kinase): acts upstream of or within, IDA PMID:17369251; IDA PMID:22615579
- Mef2c (myocyte enhancer factor 2C): involved in, IMP PMID:21652706
- Tent5a (terminal nucleotidyltransferase 5A): involved in, IMP PMID:33882302
- Tmem119 (transmembrane protein 119): involved in, IMP PMID:20025746; IMP PMID:26207632; IBA; IEA; 1 more
- Pkdcc (protein kinase domain containing, cytoplasmic): involved in, IMP PMID:19097194
- Adgrv1 (adhesion G protein-coupled receptor V1): involved in, IMP PMID:22419726
- Fzd9 (frizzled class receptor 9): involved in, IMP PMID:21402791
- Smad3 (SMAD family member 3): involved in, ISO; IEA
- Isg15 (ISG15 ubiquitin-like modifier): involved in, IMP PMID:21402791
- Vdr (vitamin D (1,25-dihydroxyvitamin D3) receptor): involved in, NAS PMID:27184385
- Pth (parathyroid hormone): involved in, IBA; ISO; IEA
- Fgfr3 (fibroblast growth factor receptor 3): acts upstream of or within, IMP PMID:20053668
- P2rx7 (purinergic receptor P2X, ligand-gated ion channel, 7): acts upstream of or within, IMP PMID:12677010; IMP PMID:18519738
- Wnt10b (WNT family member 10B): acts upstream of or within, IDA PMID:15728361
- Bmp4 (bone morphogenetic protein 4): acts upstream of or within, ISO | involved in, ISS; ISO; IEA
- Slc20a2 (solute carrier family 20, member 2): involved in, IMP PMID:30721528
- Tfap2a (transcription factor AP-2, alpha): involved in, ISS; ISO
- Ptn (pleiotrophin): involved in, IMP PMID:19442624
- Rxra (retinoid X receptor alpha): involved in, NAS PMID:27184385
- Cd276 (CD276 antigen): acts upstream of or within, IMP PMID:15317945
- Csf1r (colony stimulating factor 1 receptor): involved in, ISO
- Osr1 (odd-skipped related transcription factor 1): involved in, IGI with Osr2 PMID:21262216; IEA
- Rxrb (retinoid X receptor beta): involved in, NAS PMID:27184385
- Ano6 (anoctamin 6): involved in, IMP (occurs in osteoblast) PMID:25589784; IEA; ISO
- Fbn2 (fibrillin 2): involved in, IMP PMID:20855508
- Slc8a1 (solute carrier family 8 (sodium/calcium exchanger), member 1): involved in, ISO
- Alox5 (arachidonate 5-lipoxygenase): involved in, IMP PMID:24906289

Genes annotated directly: involved in, IEA; ISO (10):
Kl, Acvr1, Acvr2a, Acvr2b, Bmpr1a, Bmp6, Bmp7, Bmpr1b, Bmpr2, Ccn1

Genes annotated directly: involved in, ISS; IEA; ISO (4):
- Atraid (all-trans retinoic acid induced differentiation factor)
- Gpm6b (glycoprotein m6b)
- Nell1 (NEL-like 1)
- Wnt4 (WNT family member 4)

Complexes and other annotated entities (2):
- RXRbeta-VDR nuclear hormone receptor complex: involved in, NAS PMID:27184385
- RXRalpha-VDR nuclear hormone receptor complex: involved in, NAS PMID:27184385

Further genes annotated to more specific terms (3):
Actn3, Asxl2, Ltf
